Organism: Homo sapiens
Source: Probes & Drugs

Targets (8):
- RAD51 (RAD51 recombinase): biochemical pActivity 5.74
- DNAB: biochemical pActivity 5.64
- HSP90AA1 (heat shock protein 90 alpha family class A member 1): biochemical pActivity 5.76
- RORC (RAR related orphan receptor C): biochemical pActivity 6.02
- PF3D7_1443900: biochemical pActivity 5.46
- TGR: biochemical pActivity 5.2
- OPRK1 (opioid receptor kappa 1): biochemical pActivity 5.0
- FTL (ferritin light chain): biochemical pActivity 4.4

Compound: PD230974
